Organism: Homo sapiens
Source: TFLink, small- and large-scale evidence (part 1 of 2)

Targets (5017):
AAAS, AACS, AAMDC, AAR2, AARS2, AARSD1, AATF, ABAT, ABCA13, ABCA5, ABCA6, ABCA8, ABCB10, ABCB6, ABCB8, ABCC3, ABCC6, ABCD4, ABCF1, ABCF2, ABCF3, ABHD10, ABHD12, ABHD17C, ABHD18,
ABHD2, ABI1, ABITRAM, ABL1, ABL2, ABLIM3, ABR, ABTB1, ABTB3, ACAA1, ACACB, ACAD10, ACHE, ACIN1, ACOT12, ACOT13, ACOT2, ACOT7, ACOT8, ACOT9, ACOX1, ACOXL, ACP1, ACP2, ACP3,
ACP6, ACSF2, ACSF3, ACSM3, ACSS1, ACSS3, ACTB, ACTR2, ACTR3, ACY1, ACY3, ACYP2, ADAD2, ADAM15, ADAMTS17, ADAMTS19, ADAMTS7, ADAMTS9, ADAMTSL4, ADAP1, ADAP2, ADAR, ADARB1, ADARB2, ADAT1,
ADCK1, ADCY3, ADCY5, ADCY9, ADGRB3, ADGRF3, ADGRL1, ADGRV1, ADH5, ADHFE1, ADIPOR2, ADK, ADNP, ADO, ADORA1, ADORA2A, ADORA2B, ADPGK, ADPRHL1, ADPRM, ADRB1, ADSL, AEN, AFF4, AFG3L2,
AGA, AGAP1, AGBL2, AGBL5, AGFG2, AGGF1, AGK, AGO2, AGPAT1, AGR2, AHCY, AHCYL1, AHRR, AHSA1, AHSA2P, AIFM1, AIG1, AJUBA, AK2, AK6, AK7, AK9, AKAP1, AKAP10, AKAP13,
AKAP19, AKAP6, AKAP7, AKAP9, AKIP1, AKIRIN2, AKNAD1, AKT1S1, ALDH1A2, ALDH3A2, ALDH3B2, ALDH6A1, ALDH9A1, ALDOA, ALG1, ALG10, ALG10B, ALG13, ALG2, ALG3, ALG5, ALG8, ALKBH1, ALKBH3, ALKBH4,
ALPK1, ALPK3, ALS2, AMBP, AMBRA1, AMD1, AMIGO2, AMN1, AMZ2, ANAPC13, ANAPC15, ANAPC16, ANAPC5, ANAPC7, ANG, ANGEL1, ANGPTL6, ANGPTL8, ANK2, ANK3, ANKFN1, ANKFY1, ANKHD1, ANKHD1-EIF4EBP3, ANKMY1,
ANKRD11, ANKRD12, ANKRD13A, ANKRD13D, ANKRD17, ANKRD23, ANKRD24, ANKRD26, ANKRD28, ANKRD30B, ANKRD31, ANKRD34A, ANKRD35, ANKRD39, ANKRD42, ANKRD46, ANKRD50, ANKRD66, ANKRD7, ANKS1A, ANKS3, ANKS6, ANKZF1, ANO4, ANO7,
ANOS1, ANP32E, ANTKMT, ANTXRL, ANXA11, ANXA2, ANXA4, ANXA5, ANXA9, AOAH, AOC1, AOPEP, AOX1, AP1G1, AP1M1, AP1S2, AP2B1, AP2S1, AP3B1, AP3B2, AP3M2, AP3S2, AP4B1, AP4E1, AP4M1,
AP4S1, AP5M1, AP5Z1, APBB1, APBB2, APBB3, APEX1, APH1A, APH1B, APIP, APOLD1, APOM, APPBP2, APPL2, APTX, AQP11, AQP4, AQR, ARB2A, ARC, ARCN1, AREL1, ARF3, ARFIP1, ARG2,
ARHGAP1, ARHGAP12, ARHGAP24, ARHGAP26, ARHGAP32, ARHGAP4, ARHGAP44, ARHGAP45, ARHGAP5, ARHGAP8, ARHGAP9, ARHGEF1, ARHGEF11, ARHGEF12, ARHGEF2, ARHGEF25, ARHGEF33, ARHGEF37, ARHGEF38, ARHGEF39, ARHGEF6, ARID1A, ARID1B, ARID4B, ARID5A,
ARIH1, ARK2N, ARL1, ARL13B, ARL14EP, ARL15, ARL16, ARL6, ARL6IP1, ARL6IP6, ARMC8, ARMCX5, ARMH1, ARPC1A, ARPC3, ARPC4, ARPC4-TTLL3, ARPC5L, ARPP19, ARRB1, ARRDC1, ARRDC3, ARRDC4, ARSB, ARSD,
ARSL, ART4, ARVCF, ASAH1, ASAP1, ASB7, ASB8, ASCC1, ASCC2, ASDURF, ASGR1, ASH1L, ASIC1, ASMT, ASMTL, ASNS, ASNSD1, ASPHD1, ASPM, ASPSCR1, ASTE1, ASXL2, ATAD1, ATAD2, ATAD3A,
ATF1, ATF2, ATF5, ATF6B, ATG101, ATG13, ATG14, ATG16L1, ATG16L2, ATG2A, ATG4C, ATG5, ATG7, ATG9A, ATL1, ATL2, ATM, ATMIN, ATOSA, ATP13A3, ATP13A4, ATP1A1, ATP2B1, ATP2B2, ATP2B4,
ATP2C2, ATP5F1B, ATP5F1C, ATP5MC2, ATP5MC3, ATP5ME, ATP5MF, ATP5MF-PTCD1, ATP5MJ, ATP5MK, ATP5PB, ATP5PF, ATP6V0A1, ATP6V0D1, ATP6V0D2, ATP6V1A, ATP6V1B2, ATP6V1C1, ATP6V1D, ATP6V1H, ATP7A, ATP8A1, ATP8B4, ATPAF2, ATPSCKMT,
ATR, ATRAID, ATXN1L, ATXN2, ATXN2L, ATXN7, ATXN7L3B, AUH, AUP1, AURKA, AURKAIP1, AVL9, AVPR1A, AXDND1, AXIN2, AZI2, B3GALNT1, B3GALNT2, B3GALT5, B3GAT3, B3GLCT, B4GALNT2, B4GALNT3, B4GALT6, B4GALT7,
B4GAT1, B9D1, BABAM2, BACE1, BACE2, BAG3, BAG6, BAK1, BANF1, BANP, BARHL1, BASP1, BAZ1A, BAZ1B, BAZ2A, BBLN, BBOF1, BBS1, BBS9, BBX, BCAP29, BCAR3, BCAS1, BCAS2, BCAS3,
BCAS4, BCAT2, BCCIP, BCL11B, BCL2L1, BCL2L12, BCL2L13, BCL2L2, BCL3, BCL9, BCLAF1, BCO1, BCS1L, BDP1, BECN1, BEND6, BEND7, BEST3, BEX3, BFSP1, BHLHE40, BICD2, BICDL1, BICRAL, BIRC6,
BKGD, BLM, BLOC1S1, BLOC1S2, BLOC1S3, BLOC1S5, BLOC1S5-TXNDC5, BLTP2, BLVRA, BLVRB, BLZF1, BMI1, BMP2K, BMP7, BMPER, BMPR1A, BMPR2, BMS1, BNIP1, BNIP3L, BOD1, BOD1L1, BOLA1, BORCS8, BPGM,
BPNT2, BPTF, BRAP, BRD3OS, BRD9, BRF1, BRF2, BRI3, BRINP3, BRIP1, BRIX1, BRK1, BRPF3, BRSK1, BRWD1, BSCL2, BSPRY, BTAF1, BTBD3, BTD, BTF3, BTF3L4, BTG1, BTRC, BUB1,
BUD13, BUD31, BYSL, BZW1, C10orf67, C10orf71, C11orf24, C11orf52, C11orf68, C11orf98, C12orf42, C12orf56, C12orf57, C12orf76, C14orf119, C15orf40, C16orf96, C17orf58, C17orf67, C17orf75, C19orf53, C1D, C1orf105, C1orf35, C1orf53,
C1QBP, C1QTNF7, C21orf91, C22orf42, C22orf46P, C2CD2L, C2CD3, C2orf15, C2orf76, C2orf81, C3orf38, C5orf15, C5orf22, C5orf34, C5orf63, C6orf52, C6orf58, C6orf62, C6orf89, C7orf25, C8orf44, C8orf88, C9, C9orf152, C9orf43,
C9orf78, CA10, CA12, CA13, CA2, CA3, CA5B, CA9, CAB39, CABIN1, CABLES1, CABP2, CACNA1A, CACNB3, CACNG5, CACYBP, CAD, CADM2, CADM4, CADPS, CADPS2, CAGE1, CALB1, CALCOCO1, CALCOCO2,
CALM1, CALM2, CALM3, CALR, CAMK1, CAMK2D, CAMKK2, CAMKMT, CAMSAP3, CANX, CAPG, CAPN14, CAPN9, CAPNS1, CAPRIN2, CAPS2, CAPZA1, CAPZB, CARD8, CASKIN2, CASP7, CAST, CASTOR3P, CASZ1, CBX1,
CBX3, CBX5, CCAR2, CCDC12, CCDC124, CCDC125, CCDC127, CCDC136, CCDC137, CCDC14, CCDC146, CCDC150, CCDC181, CCDC191, CCDC22, CCDC30, CCDC39, CCDC43, CCDC47, CCDC51, CCDC57, CCDC59, CCDC6, CCDC61, CCDC62,
CCDC66, CCDC7, CCDC71L, CCDC77, CCDC86, CCDC88C, CCDC90B, CCDC91, CCDC97, CCL26, CCL28, CCN5, CCNC, CCNG2, CCNI, CCNJL, CCNK, CCNL1, CCNL2, CCNT1, CCP110, CCPG1, CCRL2, CCS, CCT3,
CCT4, CCT5, CCT7, CCZ1B, CD160, CD164, CD22, CD24, CD2BP2, CD47, CD58, CD63, CD82, CD99, CDADC1, CDC25B, CDC37, CDC40, CDC42BPB, CDC42EP3, CDC42EP4, CDC42SE1, CDC42SE2, CDC45, CDC50B,
CDC73, CDCA7L, CDH1, CDH10, CDH26, CDK1, CDK10, CDK11A, CDK12, CDK13, CDK17, CDK18, CDK20, CDK5RAP1, CDK5RAP2, CDK6, CDK8, CDKL2, CDKL3, CDKL5, CDKN1A, CDKN2A, CDNF, CDPF1, CDR2,
CDYL, CDYL2, CEBPA, CECR2, CELF1, CELSR1, CEMIP2, CENATAC, CENPBD1P, CENPC, CENPL, CENPN, CENPP, CENPT, CENPU, CEP112, CEP128, CEP15, CEP170, CEP19, CEP20, CEP290, CEP350, CEP57L1, CEP63,
CEP72, CEP76, CEP83, CEP85, CEP95, CEPT1, CERKL, CERS3, CETN3, CFAP20, CFAP210, CFAP251, CFAP298, CFAP298-TCP10L, CFAP418, CFAP46, CFAP52, CFAP58, CFAP61, CFAP65, CFAP73, CFAP91, CFDP1, CFL1, CFLAR,
CFP, CGGBP1, CGN, CHAMP1, CHCHD2, CHCHD3, CHCHD4, CHCT1, CHD1L, CHD2, CHD6, CHD8, CHDH, CHEK1, CHEK2, CHERP, CHFR, CHMP1A, CHMP2A, CHMP4A, CHMP7, CHN2, CHORDC1, CHP1, CHPF,
CHPT1, CHRAC1, CHRD, CHRNA4, CHRNB4, CHST11, CHST13, CHST8, CHSY1, CHTF8, CHURC1, CHURC1-FNTB, CIAO1, CIAO2A, CIAO3, CIB2, CIC, CIITA, CIMIP2C, CIP2A, CISD1, CISH, CIT, CITED2, CKAP2L,
CKB, CKMT2, CKS2, CLASP1, CLASP2, CLCN2, CLCN4, CLDN2, CLDN23, CLDN6, CLDND2, CLEC16A, CLEC18B, CLEC2D, CLEC3A, CLHC1, CLIC1, CLK3, CLMN, CLN5, CLN6, CLN8, CLNS1A, CLOCK, CLPB,
CLPTM1, CLPTM1L, CLSTN3, CLTA, CLTC, CLVS1, CMAS, CMBL, CMPK2, CMSS1, CMTR2, CNBD2, CNBP, CNKSR3, CNOT12, CNOT4, CNOT6, CNOT8, CNPPD1, CNPY2, CNPY4, CNR1, CNST, CNTD1, CNTN4,
CNTRL, CNTROB, COA1, COA4, COA5, COA6, COBLL1, COG3, COG6, COG8, COIL, COL14A1, COL17A1, COL18A1, COL23A1, COL27A1, COL28A1, COL2A1, COL4A1, COL9A3, COMMD1, COMMD2, COMMD5, COMMD6, COP1,
COPA, COPB1, COPB2, COPG1, COPS4, COPS5, COPS7B, COQ10A, COQ10B, COQ3, COQ4, COQ5, COQ6, COQ7, COQ8B, CORO1C, CORO2B, CORO7, CORO7-PAM16, COX11, COX15, COX16, COX19, COX20, COX4I1,
COX6A1, COX6B1, COX6B2, COX7A2, COX8A, CPA4, CPAP, CPB1, CPEB3, CPEB4, CPLANE1, CPNE8, CPOX, CPQ, CPSF1, CPSF4, CPSF6, CRABP1, CRACD, CRACDL, CRACR2B, CRAMP1, CRAT, CRB1, CRB3,
CRBN, CRCP, CREB3L4, CREB5, CREBBP, CREBRF, CREBZF, CRELD1, CRELD2, CREM, CRHBP, CRIPT, CRNKL1, CRX, CRY1, CRY2, CRYBG1, CRYGN, CRYGS, CRYM, CRYZ, CSAD, CSDE1, CSF1R, CSGALNACT2,
CSHL1, CSK, CSKMT, CSMD3, CSNK1A1, CSNK1G3, CSNK2B, CSPP1, CSRNP2, CSRP1, CSTF1, CSTF2T, CSTPP1, CTBP1, CTBP2, CTCF, CTCFL, CTDNEP1, CTHRC1, CTNNB1, CTNNBL1, CTNND2, CTNS, CTSA, CTSB,
CTSC, CTSD, CTSE, CTSV, CTTN, CTTNBP2, CTU1, CUEDC1, CUL3, CUL4A, CUL9, CUTA, CUTC, CWC15, CWC25, CWC27, CWF19L1, CYB561, CYB561A3, CYB5B, CYB5D1, CYB5R1, CYB5R4, CYBC1, CYC1,
CYCS, CYFIP2, CYLC2, CYP11A1, CYP11B1, CYP1B1, CYP20A1, CYP24A1, CYP2E1, CYP2F1, CYP2U1, CYP3A5, CYP4F11, CYP4V2, CYREN, CYRIB, CYTH1, CYTH3, CZIB, DAAM1, DAB2, DAB2IP, DACT1, DAGLB, DALRD3,
DAP, DAP3, DAPK1, DAPK3, DAPL1, DARS1, DARS2, DAZAP2, DBF4, DBI, DBNDD1, DCAF11, DCAF12, DCAF4, DCAF4L2, DCAF5, DCAF8, DCAKD, DCD, DCLRE1B, DCLRE1C, DCP1B, DCP2, DCPH1, DCTN1,
DCTN3, DCTN4, DCTN5, DCTPP1, DCUN1D3, DCXR, DDB1, DDB2, DDHD1, DDIT4, DDR2, DDX1, DDX18, DDX19A, DDX19B, DDX20, DDX23, DDX24, DDX27, DDX31, DDX39B, DDX41, DDX42, DDX5, DDX50,
DDX55, DDX56, DDX59, DECR1, DEDD, DEDD2, DEF6, DEF8, DEFB124, DELE1, DENND1A, DENND1B, DENND2B, DENND2D, DEPDC1B, DEPDC4, DEPDC5, DERPC, DET1, DGAT1, DGKA, DGKE, DGKG, DHCR24, DHCR7,
DHODH, DHPS, DHRS1, DHRS4, DHTKD1, DHX36, DHX38, DHX40, DHX8, DIAPH1, DICER1, DIP2A, DIP2B, DIPK2A, DIRAS2, DIS3, DISC1, DKC1, DKK1, DLD, DLG1, DLG5, DLGAP4, DLGAP5, DLL1,
DLST, DLX1, DMAP1, DMRT1, DMTF1, DMXL2, DNAAF1, DNAAF11, DNAAF19, DNAAF4, DNAAF8, DNAAF9, DNAH10, DNAH14, DNAH2, DNAH7, DNAH9, DNAI1, DNAJA1, DNAJA3, DNAJA4, DNAJB12, DNAJB14, DNAJB9, DNAJC10,
DNAJC15, DNAJC18, DNAJC2, DNAJC24, DNAJC25, DNAJC25-GNG10, DNAJC27, DNAJC7, DNASE1, DNM1L, DNM2, DNMT1, DNMT3A, DNPEP, DOCK11, DOCK6, DOHH, DOK4, DOK5, DOK7, DOP1A, DPAGT1, DPEP1, DPEP2, DPF2,
DPH1, DPH3, DPH7, DPM1, DPM2, DPM3, DPP3, DPY19L3, DPY19L4, DPY30, DPYS, DR1, DRAM1, DRAM2, DRAP1, DRC11L, DRC4, DRC9, DRD1, DRD3, DRG2, DROSHA, DSCC1, DSCR4, DSCR8,
DSE, DST, DSTYK, DTD1, DTD2, DTNA, DTWD1, DTWD2, DTX3, DTYMK, DUOX2, DUS1L, DUS2, DUSP10, DUSP13B, DUSP18, DUSP6, DYNC1H1, DYNC1I1, DYNC1LI1, DYNC2I1, DYNC2I2, DYNC2LI1, DYNLRB1, DYNLRB2,
DYNLT2B, DYRK2, DYRK3, DYSF, DZIP1L, DZIP3, E2F4, E2F6, E2F7, EAF1, EARS2, EBAG9, EBF1, ECE2, ECH1, ECHDC2, ECHDC3, ECI1, ECI2, ECM1, ECPAS, ECT2, EDC4, EDDM3B, EDEM1,
EDEM3, EDIL3, EDN3, EED, EEF1A1, EEF1AKMT3, EEF1AKMT4, EEF1AKMT4-ECE2, EEF1B2, EEF2, EEF2K, EEF2KMT, EEFSEC, EEIG2, EFCAB10, EFCAB11, EFCAB12, EFCAB14, EFCAB7, EFHC1, EFHD1, EFNA1, EFNA4, EFR3B, EFTUD2,
EGLN3, EHD2, EHD3, EHF, EHHADH, EHMT1, EI24, EIF1AD, EIF2A, EIF2AK1, EIF2AK2, EIF2AK3, EIF2AK4, EIF2B2, EIF2B3, EIF2B5, EIF2D, EIF2S1, EIF2S3, EIF3A, EIF3D, EIF3F, EIF3G, EIF3H, EIF3K,
EIF4A1, EIF4A2, EIF4B, EIF4E1B, EIF4ENIF1, EIF4G1, EIF5, EIF5B, EIPR1, ELF3, ELK4, ELMO1, ELMO2, ELMO3, ELOC, ELOF1, ELOVL1, ELOVL2, ELOVL3, ELP1, ELP2, ELP5, ELP6, EMB, EMC3,
EMC4, EMC7, EMC8, EME1, EME2, EMG1, EML1, EML2, EML3, EML4, EML5, EML6, EMP1, EMSY, ENDOV, ENKD1, ENKUR, ENOSF1, ENPP3, ENSA, ENTPD8, ENY2, EOLA2, EPB41L4B, EPHA1,
EPHA3, EPHA6, EPHX1, EPHX2, EPM2AIP1, EPN2, EPN3, EPOR, EPRS1, EPS8, EPS8L1, EPS8L2, ERBB2, ERBB3, ERBIN, ERC1, ERCC3, ERCC6, ERCC6L2, ERF, ERG28, ERH, ERI1, ERI2, ERICH5,
ERICH6, ERICH6B, ERLIN1, ERLIN2, ERN1, ERV3-1, ERVK3-1, ESCO1, ESM1, ESPNL, ESR1, ESR2, ESRP2, ESYT1, ESYT2, ETFB, ETNPPL, ETS2, ETV3, EVA1A, EVL, EVPL, EXD1, EXD2, EXD3,
EXOC2, EXOC8, EXOSC2, EXOSC3, EXOSC4, EXOSC6, EXTL2, EYA2, EYA3, F12, F3, FA2H, FAABTP, FABP4, FADS1, FADS2, FAF2, FAM107B, FAM110C, FAM114A2, FAM120A, FAM120AOS, FAM120B, FAM131A, FAM133B,
FAM135A, FAM135B, FAM13A, FAM161A, FAM168A, FAM174B, FAM178B, FAM180A, FAM184A, FAM187A, FAM193B, FAM194C, FAM20A, FAM20B, FAM217B, FAM219A, FAM219B, FAM220A, FAM221A, FAM222A, FAM227B, FAM228A, FAM228B, FAM234A, FAM234B,
FAM32A, FAM3A, FAM3D, FAM43A, FAM47E, FAM9B, FANCA, FANCC, FANCD2, FANCE, FANCI, FANCL, FANCM, FAR2, FARP2, FARSA, FASLG, FASTKD1, FASTKD3, FASTKD4, FASTKD5, FAU, FAXC, FBH1, FBLN1,
FBLN7, FBXL19, FBXL5, FBXL7, FBXL8, FBXO24, FBXO31, FBXO33, FBXO36, FBXO38, FBXO4, FBXO40, FBXO45, FBXO46, FBXO9, FBXW11, FBXW2, FBXW8, FCAMR, FCF1, FCHSD2, FCRL4, FDFT1, FDX2, FDXR,
FEM1B, FEN1, FERMT2, FERRY3, FEZ2, FFAR2, FGD3, FGFR1OP2, FGFR4, FGGY, FHDC1, FIBP, FIG4, FIRRM, FIS1, FITM2, FKBP15, FKBP3, FKBP4, FKBP9, FKTN, FLACC1, FLAD1, FLII, FLOT1,
FLRT3, FLT3, FLT3LG, FLT4, FLYWCH2, FMC1, FMN1, FMNL3, FMO5, FNBP1, FNIP1, FNTB, FOCAD, FOSL2, FOXA1, FOXA2, FOXA3, FOXI1, FOXJ3, FOXK2, FOXN2, FOXN3, FOXO3, FOXP2, FPGS,
FRA10AC1, FRAS1, FREM3, FRG1, FRMD6, FRRS1L, FRS2, FRY, FRYL, FSAF1, FSCN2, FSD1L, FSIP2, FST, FTSJ1, FTSJ3, FUBP3, FUCA1, FUNDC2, FUS, FXYD3, FYN, FYRD1, FYTTD1, FZD4,
FZD5, FZD6, FZR1, G2E3, G3BP1, G3BP2, G6PC3, G6PD, GAB1, GAB4, GABBR1, GABBR2, GABPA, GABPB1, GABPB2, GABRR1, GAD1, GADD45GIP1, GALK2, GALM, GALNT1, GALNT10, GALNT14, GALNT15, GALNT16,
GALNT4, GALNT7, GALNT8, GALT, GANC, GAPDH, GAPVD1, GARIN2, GARNL3, GARS1, GATAD1, GATAD2A, GATAD2B, GBA1, GBP2, GCA, GCC2, GCFC2, GCH1, GCLC, GDAP1, GDE1, GDF9, GDPD1, GDPGP1,
GEMIN6, GEMIN7, GEN1, GET1, GET4, GFI1B, GFM2, GFOD1, GFPT1, GFUS, GGA1, GGA2, GGA3, GGPS1, GGT7, GHDC, GHRL, GIN1, GINM1, GINS2, GIT1, GJC3, GLB1L, GLDN, GLI1,
GLI4, GLIPR1L2, GLIPR2, GLRX2, GLRX3, GLS2, GLT8D2, GLTPD2, GLYCTK, GML, GMNN, GMPPB, GMPR2, GNA13, GNAI3, GNAQ, GNAS, GNB1L, GNB2, GNB5, GNE, GNPAT, GNPDA2, GNPNAT1, GNS,
GOLGA1, GOLGA3, GOLGB1, GOLT1A, GON4L, GON7, GORAB, GORASP2, GOSR2, GOT1, GPAM, GPANK1, GPAT3, GPATCH2, GPATCH2L, GPATCH4, GPBP1, GPC1, GPD2, GPER1, GPHN, GPHRA, GPHRB, GPI, GPN3,
GPR107, GPR137, GPR156, GPR158, GPR15LG, GPR160, GPR21, GPR37, GPR37L1, GPR6, GPRC5A, GPRC5C, GRAMD1C, GRAMD2B, GRB14, GRB2, GREB1, GRHL2, GRHPR, GRIA2, GRIFIN, GRIP1, GRIP2, GRK6, GRM1,
GRPEL2, GRWD1, GSDMC, GSE1, GSG1L, GSK3B, GSKIP, GSN, GSPT1, GSTCD, GSTK1, GSTM1, GSTM2, GSTM3, GSTM4, GSTZ1, GTF2A1, GTF2H1, GTF2H4, GTF3A, GTF3C1, GTF3C2, GTF3C3, GTF3C4, GTF3C5,
GTPBP2, GTSE1, GUCA2A, GUCD1, GUCY2C, GUF1, GVQW1, GVQW3, GYG1, GZMK, H1-0, H1-10, H1-4, H2AC11, H2AC12, H2AC20, H2AC21, H2AC25, H2BC12, H2BC21, H2BC4, H2BC5, H2BC9, H3-3A, H3C1,
H4C1, HACD2, HACL1, HACL2, HAPLN1, HARBI1, HARS1, HARS2, HAS2, HAT1, HAUS3, HAUS4, HAUS6, HAUS8, HAX1, HBP1, HBS1L, HCFC1R1, HCN3, HDAC1, HDAC11, HDAC2, HDAC7, HDC, HDDC2,
HDDC3, HDGF, HDGFL3, HDHD5, HDLBP, HEATR1, HEATR6, HECA, HECTD1, HECTD4, HELB, HELQ, HELZ, HELZ2, HEMK2, HENMT1, HEPH, HERC4, HERC5, HERC6, HEXD, HGS, HHATL, HHEX, HIBADH,
HIBCH, HIF1AN, HIF3A, HIKESHI, HINT1, HINT2, HINT3, HIP1, HIP1R, HIPK1, HIRA, HIVEP3, HJV, HLA-DMB, HLA-DPB1, HLA-DQA1, HLTF, HM13, HMBOX1, HMBS, HMG20A, HMG20B, HMGA2, HMGB1, HMGB2,
HMGCS2, HMGN1, HMGN4, HMOX2, HNRNPA1, HNRNPA2B1, HNRNPAB, HNRNPC, HNRNPD, HNRNPF, HNRNPH1, HNRNPR, HNRNPUL1, HNRNPUL2, HNRNPUL2-BSCL2, HOMER1, HOMEZ, HOXC5, HP, HPS3, HPS5, HPS6, HPSE2, HRC, HRK,
HRNR, HS3ST5, HSBP1, HSCB, HSDL1, HSF1, HSF2BP, HSH2D, HSP90AA1, HSP90AB1, HSPA14, HSPA1A, HSPA1B, HSPA1L, HSPA2, HSPA4, HSPA5, HSPA6, HSPA8, HSPA9, HSPB8, HSPBP1, HSPD1, HSPE1, HSPE1-MOB4,
HTATIP2, HTR1D, HTR5A, HTRA2, HTT, HUS1, HYCC2, IAH1, IARS1, ICE1, ID1, IDE, IDH1, IDH2, IDH3A, IDI1, IER5, IFI27, IFI27L1, IFITM10, IFNGR1, IFRD1, IFT140, IFT20, IFT22,
IFT38, IFT46, IFT52, IFT54, IFT56, IFT70B, IFTAP, IGBP1, IGF1, IGF1R, IGF2BP2, IGF2BP3, IGFN1, IGHMBP2, IGHV1-24, IGLV3-22, IGLV5-45, IGLV6-57, IGSF11, IGSF3, IGSF5, IKBKG, IKZF2, IKZF3, IKZF4,
IL11RA, IL15, IL17RB, IL17RD, IL18R1, IL1R1, IL1RAPL2, IL20, IL23A, IL25, IL4I1, IL4R, IL5, IL5RA, IL6ST, IL9R, ILDR1, ILF2, IMPA1, INCENP, INF2, ING3, ING4, ING5, INIP,
INKA2, INO80B, INO80B-WBP1, INO80C, INO80E, INPP4B, INPP5E, INSC, INSIG1, INTS1, INTS12, INTS13, INTS14, INTS2, INTS4, INTS5, INTS6, INTS8, INTS9, INTU, IPO11, IPO13, IPO4, IPO7, IPO8,
IPPK, IQANK1, IQCE, IQCF5, IQCK, IQGAP1, IQSEC1, IRAK1BP1, IRF2, IRF3, IRF5, IRGQ, IRX2, IRX2-DT, IRX5, ISCA1, ISG20, ISG20L2, ISLR2, IST1, ISY1, ITGA2, ITGA7, ITGAL, ITGAV,
ITGB1, ITGB3BP, ITGB5, ITIH6, ITPK1, ITPR1, ITPRID1, ITPRIPL1, ITSN2, IVNS1ABP, JAG1, JAGN1, JAK1, JAK2, JAML, JARID2, JDP2, JKAMP, JMJD4, JOSD2, JPT2, JRK, JTB, JUP, KALRN,
KANK2, KANSL3, KARS1, KAT14, KAT5, KAT6A, KATNA1, KATNAL1, KATNIP, KAZALD1, KBTBD4, KBTBD6, KBTBD8, KCNA6, KCNAB2, KCND1, KCNG3, KCNG4, KCNH1, KCNIP2, KCNJ4, KCNK5, KCNK6, KCNMB3, KCNS3,
KCNV1, KCTD10, KCTD13, KCTD14, KCTD15, KCTD16, KCTD20, KDM2A, KDM3A, KDM3B, KDM4C, KDM4D, KDM5A, KDM5B, KDM5C, KDM5D, KDM7A, KDM8, KDSR, KEAP1, KHDC4, KHDRBS3, KIAA0040, KIAA0586, KIAA0753,
KIAA1191, KIAA1958, KICS2, KIF13A, KIF18A, KIF22, KIF26A, KIF27, KIF3C, KIF5C, KIFC2, KIFC3, KIN, KITLG, KLC1, KLC2, KLF15, KLF4, KLF6, KLHDC4, KLHDC8A, KLHDC9, KLHL11, KLHL12, KLHL22,
KLHL23, KLHL28, KLK3, KLKB1, KLLN, KLRG1, KMT2A, KMT2C, KMT2E, KMT5A, KMT5B, KNDC1, KNOP1, KPNA1, KPNA2, KPNB1, KRAS, KRIT1, KRR1, KRT18, KRT7, KRT8, KRT85, KRTAP10-9, KRTAP12-1,
KRTAP5-11, KRTAP5-5, KRTCAP2, KSR1, KTI12, KYAT1, L3HYPDH, LACC1, LACTB2, LAIR1, LAMA3, LAMB1, LAMC1, LAMC2, LAMTOR4, LAMTOR5, LARGE1, LARP4, LAS1L, LATS1, LBHD1, LBR, LBX2, LCA5, LCE3D,
LCMT2, LCP1, LCT, LDAF1, LDAH, LDHA, LDLR, LEMD2, LETM1, LETMD1, LGALS4, LGR5, LHFPL2, LHFPL3, LHPP, LIAS, LIG3, LIMA1, LIMCH1, LIMS1, LIMS2, LIN52, LIN54, LINS1, LIPA,
LITAF, LLGL2, LLPH, LMAN2, LMAN2L, LMBR1, LMBR1L, LMBRD2, LMF1, LMNA, LMTK1, LMX1B, LNPEP, LONP2, LOXL1, LOXL3, LPAR1, LRATD1, LRATD2, LRCH3, LRCH4, LRCOL1, LRMDA, LRP12, LRP1B,
LRP3, LRP6, LRP8, LRR1, LRRC20, LRRC23, LRRC27, LRRC28, LRRC37A3, LRRC40, LRRC41, LRRC46, LRRC49, LRRC52, LRRC58, LRRC59, LRRC63, LRRC71, LRRC8B, LRRC8D, LRRFIP1, LRRFIP2, LRSAM1, LRTOMT, LRWD1,
LSG1, LSM5, LSM6, LSM8, LTA4H, LTAP1, LTBP4, LTBR, LTN1, LTO1, LUC7L2, LUC7L3, LY6G5C, LY6K, LY9, LYAR, LYLDT1, LYPD2, LYPLA1, LYPLA2, LYPLAL1, LYRM1, LYRM9, LYSET, LYSMD1,
LYSMD2, LZTS2, M6PR, MAB21L3, MACROD1, MACROD2, MAD1L1, MAD2L1BP, MADD, MAEA, MAF1, MAGOHB, MAML3, MAN1A2, MAN2A2, MAN2C1, MANBAL, MANSC1, MAP1LC3B, MAP2K2, MAP2K3, MAP3K12, MAP3K13, MAP3K3, MAP3K5,
MAP3K7, MAP3K9, MAP4K5, MAP7, MAP9, MAPDA, MAPK1IP1L, MAPK6, MAPK8IP1, MAPK8IP2, MAPKAP1, MAPKAPK3, MAPRE2, MARCHF5, MARCHF7, MARF1, MARK4, MARS1, MARVELD1, MASP2, MAST1, MAST4, MASTL, MAT2A, MATN2,
MATN4, MATR3, MAU2, MBD1, MBLAC2, MBNL1, MBP, MBTPS1, MBTPS2, MCAM, MCAT, MCEE, MCFD2, MCHR1, MCL1, MCM3AP, MCM4, MCM7, MCMBP, MCRIP2, MCRS1, MCTP1, MDC1, MDFI, MDH1,
MDH2, MDM2, MDM4, MDP1, ME1, ME3, MECOM, MED10, MED12L, MED13, MED15, MED23, MED26, MED29, MED4, MED9, MEF2A, MEF2B, MEF2D, MEFV, MEGF10, MEGF8, MEIS1, MEIS2, MEMO1,
MEST, MET, METTL1, METTL13, METTL15, METTL17, METTL18, METTL22, METTL25, METTL25B, METTL26, METTL2A, METTL2B, METTL3, METTL5, METTL6, METTL8, METTL9, MEX3C, MFAP3, MFRP, MFSD11, MFSD8, MGAT1, MGAT4B,
MGME1, MGRN1, MGST3, MIA3, MIB1, MICAL1, MICU2, MID1, MIDEAS, MIEF1, MIEF2, MIER1, MIF, MIF4GD, MIMS1, MINAR1, MINDY1, MIR9-1HG, MIS18BP1, MISFA, MISO1, MISP3, MITD1, MITF, MKKS,
MKRN1, MKRN2, MLEC, MLF2, MLH1, MLIP, MLKL, MLLT10, MLPH, MLST8, MLXIP, MLXIPL, MMADHC, MMEL1, MMP16, MMP21, MMP25, MMP28, MMP9, MNT, MOAP1, MOB4, MOGAT2, MOK, MON1B,
MON2, MORC2, MORC3, MORF4L1, MORN2, MORN5, MOSMO, MOV10, MPDZ, MPHOSPH10, MPHOSPH8, MPHOSPH9, MPLKIP, MPPE1, MPST, MPV17, MRC2, MRFAP1, MRNIP, MROH1, MRPL1, MRPL10, MRPL12, MRPL13, MRPL16,
MRPL18, MRPL21, MRPL22, MRPL24, MRPL27, MRPL28, MRPL3, MRPL30, MRPL33, MRPL37, MRPL38, MRPL40, MRPL41, MRPL42, MRPL43, MRPL44, MRPL46, MRPL48, MRPL49, MRPL51, MRPL52, MRPL53, MRPL57, MRPL9, MRPS11,
MRPS14, MRPS15, MRPS16, MRPS18C, MRPS21, MRPS22, MRPS23, MRPS28, MRPS30, MRPS31, MRPS33, MRPS34, MRPS7, MRS2, MRTFA, MS4A10, MS4A13, MSANTD2, MSANTD3, MSH5, MSI2, MSL2, MSLN, MSTO1, MT-ND1,
MT-ND2, MT-ND4, MT-ND6, MTA2, MTARC2, MTBP, MTCH1, MTCH2, MTCL1, MTCL3, MTERF1, MTERF3, MTERF4, MTF2, MTFR1, MTFR1L, MTFR2, MTG2, MTHFD1, MTHFD1L, MTHFD2L, MTHFS, MTHFSD, MTIF2, MTIF3

Transcription factor: SPDEF (SAM pointed domain containing ETS transcription factor)
